Organism: Homo sapiens
Source: Harmonizome
protein tissue expression evidence scores by manual literature curation

FZR1, ZNF692 (parathyroid gland cancer cell)
MYLK3, NOS2, OBSCN, SLC16A12 (parenchyma; The tissue characteristic of an organ, as distinguished from associated connective or supporting tissues. (BRENDA Tissue and Enzyme Source Ontology, BTO_0001539))
FNDC3A, MMP20 (odontoblast; Any of the elongated radially arranged cells on the surface of the dental pulp that secrete dentin. (BRENDA Tissue and Enzyme Source Ontology, BTO_0001769))
GATB, NIP7, NUDC, POSTN (periodontal ligament; The fibrous connective tissue that surrounds the root of a tooth, separating it from and attaching it to the alveolar bone. It extends from the base of the gingival mucosa to the fundus of the bony socket, and its main function is to hold the tooth in its socket. (BRENDA Tissue and Enzyme Source Ontology, BTO_0001020))
GFER (capsular epithelium; The outer, or parietal, layer of the renal glomerular capsule, composed of simple squamous epithelium, and separated from the inner, or visceral, layer by the capsular space. (BRENDA Tissue and Enzyme Source Ontology, BTO_0002296))
DEFB1 (vagina; A canal in a female mammal that leads from the uterus to the external orifice of the genital canal. (BRENDA Tissue and Enzyme Source Ontology, BTO_0000243))
MYLK3, NOS2, OBSCN, SLC16A12 (plant form)
SLC26A5 (cochlear duct; A spirally arranged membranous tube in the bony canal of the cochlea along its outer wall, lying between the scala tympani below and the scala vestibuli above. (BRENDA Tissue and Enzyme Source Ontology, BTO_0001692))
CCRL2 (microglia; The small, non-neural, interstitial cells of mesodermal origin that form part of the supporting structure of the central nervous system. They are of various forms and may have slender branched processes. They are migratory and act as phagocytes to waste products of nerve tissue. (BRENDA Tissue and Enzyme Source Ontology, BTO_0000078))
DLK1, IGFBP1, PAEP, PTGDS, SFTPD (amniotic cavity; The space within the amnion. (BRENDA Tissue and Enzyme Source Ontology, BTO_0000025))
ETAA1, MCL1, SLC44A1, USP6 (ewing's sarcoma cell; A malignant primary bone tumour that arises most commonly in the first three decades of life. (BRENDA Tissue and Enzyme Source Ontology, BTO_0002513))
CRNKL1, CSF1, LIG1, TCFL5 (t-lymphoblast)
GADD45A (bronchiolar epithelium)
CD47, RAMAC, HLA-E, TP53, TSHR (ovary cell line)
CBLC, ENTPD4, MUC17, RIPK2 (pancreatic adenocarcinoma cell line)
KCNAB1, KCNH2, KCNJ12, WDR6 (atrium; In the heart, the atrium is an upper chamber found on both sides of the heart. The left atrium receives red, oxygenated blood from the lungs by way of the pulmonary veins. The right atrium receives dark red blood from the other parts of the body. (BRENDA Tissue and Enzyme Source Ontology, BTO_0000903))
ADGRG6, PLCG1 (vein; Any of the tubular branching vessels that carry blood from the capillaries toward the heart. (BRENDA Tissue and Enzyme Source Ontology, BTO_0000234))
PDIA3 (liver epithelial cell line)
GATB, NIP7, NUDC, POSTN (periodontium; The tissues that invest or help to invest and support the teeth, including the periodontal ligament, gingivae, cementum, and alveolar and supporting bone. (BRENDA Tissue and Enzyme Source Ontology, BTO_0001021))
KCNAB1 (left ventricle; The ventricles are the two lower chambers of the heart. The left ventricle is the chamber that receives blood from the left atrium and pumps it out under high pressure to the body via the aorta. (BRENDA Tissue and Enzyme Source Ontology, BTO_0001629))
MAPK6 (oral cancer cell; Cancer within the mouth. (BRENDA Tissue and Enzyme Source Ontology, BTO_0001774))
RBPMS (lip; Either of two fleshy folds that surround the mouth in humans and many other vertebrates and are the organs of human speech. (BRENDA Tissue and Enzyme Source Ontology, BTO_0001647))
CLUL1, PDAP1 (neural retina; Layer of nerve cells in the retina, embryologically part of the brain. The incoming light passes through nerve-fibres and intermediary nerve cells of the neural retina, before encountering the light-sensitive rods and cones at the interface between neural retina and the pigmented retinal epithelium. (BRENDA Tissue and Enzyme Source Ontology, BTO_0000929))
SFRP4 (soft tissue sarcoma cell; A malignant tumor that begins in the muscle, fat, fibrous tissue, blood vessels, or other soft supporting tissues of the body. Soft tissue sarcomas do not originate in bone or cartilage. (BRENDA Tissue and Enzyme Source Ontology, BTO_0004779))
CAMK2D, HHATL, MEF2D, PDE3A, PDE4DIP (myocardium; The middle and thickest layer of the heart wall, composed of cardiac muscle. (BRENDA Tissue and Enzyme Source Ontology, BTO_0000901))
C11orf68 (mesenchymal cell; An undifferentiated cell found in mesenchyme and capable of differentiating into various specialized connective tissues. (BRENDA Tissue and Enzyme Source Ontology, BTO_0002625))
ASMT, DST, PDC, YWHAE (epithalamus; The caudal part of the roof and the adjoining lateral walls of the third ventricle of the diencephalon, comprising the habenular nuclei and their commissure, pineal body, and commissure of the epithalamus. (BRENDA Tissue and Enzyme Source Ontology, BTO_0000175))
ARHGAP44, ZNG1A, CCDC136, CHD9, MYL12B, NICN1 (nasopharyngeal carcinoma cell; A cell of a disease in which cancer (malignant) cells are found in the tissues of the nasopharynx. (BRENDA Tissue and Enzyme Source Ontology, BTO_0000192))
GFER (podocyte; A modified epithelial cell of the capsular epithelium of the renal glomerulus, having a small perikaryon and a number of primary and secondary footlike radiating processes (pedicels) that interdigitate with those of other podocytes and embrace the basal lamina of glomerular capillaries. (BRENDA Tissue and Enzyme Source Ontology, BTO_0002295))
TBC1D8 (capillary; A capillary tube; especially: any of the smallest blood vessels connecting arterioles with venules and forming networks throughout the body. (BRENDA Tissue and Enzyme Source Ontology, BTO_0002045))

Collection: TISSUES Curated Tissue Protein Expression Evidence Scores
